GO term: cerebrospinal fluid secretion
Species: Bos taurus
Database: Gene Ontology annotations
Description: The regulated release of cerebrospinal fluid (CSF) from the choroid plexus of the lateral, third and fourth ventricles. The cerebrospinal fluid is a clear liquid that located within the ventricles, spinal canal, and subarachnoid spaces.
Identifier: GO:0033326
Synonyms: CSF secretion
Parent terms: is a body fluid secretion; is a secretion by tissue
Aspect: biological process
Evidence codes: IEA electronic annotation

Genes annotated directly (1):
- A0AAF6YHR7: involved in, IEA
